Organism: Gallus gallus
Source: Gene Ontology annotations
Aspect: molecular function
Evidence codes: IBA biological aspect of ancestor; IEA electronic annotation

Genes annotated directly (3):
- NT5C2 (5'-nucleotidase, cytosolic II): enables, IEA
- NT5E (5'-nucleotidase ecto): enables, IEA
- HDDC2 (HD domain containing 2): enables, IEA; IBA

GO term: 5'-deoxynucleotidase activity
Catalysis of the reaction: a 2'-deoxyribonucleoside 5'-phosphate + H2O = a 2'-deoxyribonucleoside + phosphate.
Identifier: GO:0002953
Parent terms: is a 5'-nucleotidase activity
